positive regulation of lipophagy
Drosophila melanogaster, Gene Ontology annotations

Any process that activates or increases the frequency, rate or extent of lipophagy.

Identifier: GO:1904504
Synonyms: up regulation of lipophagy; up-regulation of lipophagy; upregulation of lipophagy
Parent terms: is a positive regulation of macroautophagy; is a regulation of lipophagy
Regulates: positively regulates lipophagy
Aspect: biological process
Evidence codes: IMP mutant phenotype

Genes annotated directly (4):
- Traf-like (TNF-receptor-associated factor-like): involved in, IMP PMID:29503179
- gig (gigas): involved in, IMP PMID:29503179
- wts (warts): involved in, IMP PMID:29503179
- AMPKalpha (AMP-activated protein kinase alpha subunit): involved in, IMP PMID:29503179
